GO term: NAD+ synthase (glutamine-hydrolyzing) activity
Species: Candidozyma auris
Database: Gene Ontology annotations
Description: Catalysis of the reaction: deamido-NAD+ + L-glutamine + ATP + H2O = L-glutamate + AMP + diphosphate + NAD+ + H+.
Identifier: GO:0003952
Synonyms: NAD synthase (glutamine-hydrolyzing) activity
Parent terms: is a carbon-nitrogen ligase activity, with glutamine as amido-N-donor
Aspect: molecular function
Evidence codes: IEA electronic annotation

Genes annotated directly (1):
- CJI97_003938: enables, IEA
